Organism: Homo sapiens
Source: Rat Genome Database disease ontology annotations
Evidence codes: IAGP association of genotype and phenotype

Genes annotated directly (1):
- AKT1 (AKT serine/threonine kinase 1): IAGP from ClinVar PMID:17576681; IAGP from ClinVar PMID:17611497; IAGP from ClinVar PMID:25741868

Disease: Macrocephaly Mesodermal Hamartoma Spectrum
Identifier: DOID:9006361
Synonyms: Elattoproteus syndrome; Hemihypertrophy and macrocephaly; partial gigantism of hands and feet, nevi, hemihypertrophy, and macrocephaly; partial gigantism of hands and feet, nevi, hemihypertrophy, macrocephaly
Parent terms: is a Proteus syndrome
